Organism: Sus scrofa
Source: Gene Ontology annotations
Aspect: molecular function
Evidence codes: IBA biological aspect of ancestor; IEA electronic annotation; ISS sequence or structural similarity

Genes annotated directly (4):
- AQP1 (aquaporin 1): enables, IBA; IEA; ISS
- AQP3 (aquaporin 3): enables, ISS; IBA
- AQP12 (aquaporin 12): enables, IBA
- AQP5 (aquaporin 5): enables, ISS; IBA; IEA

Genes annotated directly: enables, IBA; IEA (5):
- AQP4 (aquaporin 4)
- MIP (major intrinsic protein of lens fiber)
- AQP8 (aquaporin 8)
- AQP2 (aquaporin 2)
- AQP11 (aquaporin 11)

GO term: water channel activity
Enables the energy-independent facilitated diffusion of water through a transmembrane aqueous pore or channel.
Identifier: GO:0015250
Parent terms: is a water transmembrane transporter activity; is a channel activity
